PD212985
Homo sapiens, Probes & Drugs

Targets (16):
- GABRG2 (gamma-aminobutyric acid type A receptor subunit gamma2): biochemical pActivity 8.32
- GABRG3 (gamma-aminobutyric acid type A receptor subunit gamma3): biochemical pActivity 8.32
- GABRQ (gamma-aminobutyric acid type A receptor subunit theta): biochemical pActivity 8.32
- GABRA5 (gamma-aminobutyric acid type A receptor subunit alpha5): biochemical pActivity 8.32
- GABRE (gamma-aminobutyric acid type A receptor subunit epsilon): biochemical pActivity 8.32
- GABRA1 (gamma-aminobutyric acid type A receptor subunit alpha1): biochemical pActivity 8.32
- GABRP (gamma-aminobutyric acid type A receptor subunit pi): biochemical pActivity 8.32
- GABRA3 (gamma-aminobutyric acid type A receptor subunit alpha3): biochemical pActivity 8.32
- GABRB2 (gamma-aminobutyric acid type A receptor subunit beta2): biochemical pActivity 8.32
- GABRG1 (gamma-aminobutyric acid type A receptor subunit gamma1): biochemical pActivity 8.32
- GABRB1 (gamma-aminobutyric acid type A receptor subunit beta1): biochemical pActivity 8.32
- GABRB3 (gamma-aminobutyric acid type A receptor subunit beta3): biochemical pActivity 8.32
- GABRA6 (gamma-aminobutyric acid type A receptor subunit alpha6): biochemical pActivity 8.32
- GABRD (gamma-aminobutyric acid type A receptor subunit delta): biochemical pActivity 8.32
- GABRA2 (gamma-aminobutyric acid type A receptor subunit alpha2): biochemical pActivity 8.32
- GABRA4 (gamma-aminobutyric acid type A receptor subunit alpha4): biochemical pActivity 8.32
